Diseases associated with glycosaminoglycan metabolism
Homo sapiens, Harmonizome dataset Reactome Pathways 2014

Link: http://www.reactome.org/PathwayBrowser/#/R-HSA-3560782
Set type: pathway

Genes (121):
ABCC5 ACAN AGRN ARSB B3GALT6 B3GAT1 B3GAT2 B3GAT3 B3GNT1 B3GNT2 B3GNT3 B3GNT4 B3GNT7 B4GALT1 B4GALT2 B4GALT3 B4GALT4 B4GALT5 B4GALT6 B4GALT7 BCAN BGN CD44 CHP1 CHPF
CHPF2 CHST1 CHST11 CHST12 CHST13 CHST14 CHST15 CHST2 CHST3 CHST5 CHST6 CHST7 CHST9 CHSY1 CHSY3 CSGALNACT1 CSGALNACT2 CSPG4 CSPG5 DCN DSE DSEL EXT1 EXT2 FMOD
GLB1 GLB1L GLCE GNS GPC1 GPC2 GPC3 GPC4 GPC5 GPC6 GUSB GXYLT1 GXYLT2 HAS1 HAS2 HAS3 HEXA HEXB HMMR HPSE HPSE2 HS2ST1 HS3ST1 HS3ST2 HS3ST3A1
HS3ST3B1 HS3ST4 HS3ST5 HS3ST6 HS6ST1 HS6ST2 HS6ST3 HSPG2 HYAL1 HYAL2 HYAL3 IDS IDUA KERA LUM LYVE1 NAGLU NCAN NDST1 NDST2 NDST3 NDST4 OGN OMD PAPSS1
PAPSS2 PRELP SDC1 SDC2 SDC3 SDC4 SGSH SLC26A1 SLC26A2 SLC35B2 SLC35B3 SLC35D2 SLC9A1 ST3GAL1 ST3GAL2 ST3GAL3 ST3GAL4 ST3GAL6 STAB2 UST VCAN
